nuclear migration involved in conjugation with cellular fusion
Aspergillus nidulans FGSC A4, Gene Ontology annotations

The microtubule-based movement of nuclei towards one another as a prelude to karyogamy in organisms undergoing conjugation with cellular fusion.

Identifier: GO:0000743
Synonyms: nuclear congression
Parent terms: is a nuclear migration along microtubule; part of conjugation with cellular fusion
Aspect: biological process
Evidence codes: IBA biological aspect of ancestor; IEA electronic annotation

Genes annotated directly (2):
- ANIA_06323 (protein nudM): involved in, IBA
- klpA: involved in, IEA
